microRNA set: USP9X
Species: Homo sapiens
Database: miEAA, NPInter mature

microRNAs (51):
hsa-miR-28-3p hsa-miR-1243 hsa-miR-582-3p hsa-miR-495-3p hsa-miR-152-3p hsa-miR-382-5p hsa-miR-3159 hsa-miR-186-3p hsa-miR-3666 hsa-miR-432-3p hsa-miR-130a-3p hsa-miR-2115-3p hsa-miR-520h hsa-miR-515-3p hsa-miR-520g-3p hsa-miR-708-3p hsa-miR-5688 hsa-miR-130b-3p hsa-miR-221-3p hsa-miR-1271-3p hsa-miR-644a hsa-miR-1827 hsa-miR-548p hsa-miR-561-3p hsa-miR-889-3p
hsa-miR-33a-3p hsa-miR-488-3p hsa-miR-508-3p hsa-miR-625-3p hsa-miR-618 hsa-miR-454-3p hsa-miR-301a-3p hsa-miR-1251-5p hsa-miR-548c-3p hsa-miR-4295 hsa-miR-760 hsa-miR-3139 hsa-miR-543 hsa-miR-1252-5p hsa-miR-1180-3p hsa-miR-617 hsa-miR-96-5p hsa-miR-33b-3p hsa-miR-361-3p hsa-miR-302c-3p hsa-miR-182-3p hsa-miR-1245a hsa-miR-3157-5p hsa-miR-3160-3p hsa-miR-3074-3p
hsa-miR-301b-3p
